Compound: BITHIONOLATE SODIUM
Species: Homo sapiens
Database: DGIdb

Targets (8):
- VDR (vitamin D receptor): DTC
- ALOX15B (arachidonate 15-lipoxygenase type B): DTC
- ALOX15 (arachidonate 15-lipoxygenase): DTC
- USP1 (ubiquitin specific peptidase 1): DTC
- AR (androgen receptor): DTC
- CYP3A4 (cytochrome P450 family 3 subfamily A member 4): DTC
- MAPT (microtubule associated protein tau): DTC
- CASP7 (caspase 7): DTC
